Organism: Mus musculus
Source: CellMarker 2.0
Tissue: Spinal cord
Condition: normal

Marker genes (1):
- S100a10 (S100 calcium binding protein A10 (calpactin)): experiment (PMID 32665021)

Cell type: A2 astrocyte, Spinal cord
Papers: Microglia induce the transformation of A1/A2 reactive astrocytes via the CXCR7/PI3K/Akt pathway in chronic post-surgical pain. Journal of neuroinflammation 2020 (PMID 32665021)
